# B.ppp

Organism: Caenorhabditis elegans
Source: WormBase anatomy annotations

post-embryonic cell of pedigree B.ppp

Genes expressed here (1):
- lin-29 (C2H2-type domain-containing protein;Zinc finger transcription factor lin-29): WBPaper00003403

Identifier: WBbt:0007076
Parent terms: is a post-embryonic cell
